Organism: Homo sapiens
Source: Enrichr library Rummagene transcription factors
Set type: gene sets mined from supplementary tables of open-access papers
Resource: https://rummagene.com/

Genes (47):
ALPK2, ATP8B1, BCL2, CCBE1, CCDC68, CDH20, CPLX4, CXXC1, DCC, DYNAP, ELAC1, FECH, GRP, KDSR, LMAN1, MALT1, MAPK4, MBD1, MBD2, MC4R, ME2, MEX3C, MRO, NARS1, NEDD4L,
ONECUT2, PHLPP1, PIGN, PMAIP1, POLI, RAB27B, RAX, RELCH, RNF152, SEC11C, SERPINB5, SKA1, SMAD4, ST8SIA3, STARD6, TCF4, TNFRSF11A, TXNL1, VPS4B, WDR7, ZCCHC2, ZNF532

Gene set: PMC3348545-NIHMS263168-supplement-3.pdf-403-MBD1 MBD1
Study: PMC3348545
